Organism: Homo sapiens
Source: Enrichr library Rare Diseases AutoRIF ARCHS4 Predictions
Set type: genes associated with a disease
Resource: https://amp.pharm.mssm.edu/geneshot/

Genes (200):
ABHD12B, ABRACL, AC002075.4, AC013264.1, AKNA, ALOX5AP, ANKRD44, AOAH, APBB1IP, APOBEC3C, APOBEC3G, APOBEC3H, ARHGAP25, ARHGAP30, ARHGAP45, ARHGAP9, ARHGDIB, ARID3B, ARPC2, ATM, B2M, BTN3A1, C16orf54, CARD11, CASP4,
CASP8, CCL5, CCR2, CD2, CD247, CD28, CD3D, CD3E, CD3G, CD48, CD52, CD53, CD8A, CD8B, CD96, CDC42SE1, CDC42SE2, CEACAM21, CLEC2B, CLEC2D, CORO1A, CR1, CST7, CTB-133G6.1, CTSW,
CXCR3, CYLD, CYTIP, DEF6, DENND2D, DOCK2, DOCK8, DOK2, EMB, ETS1, EVI2A, EVI2B, FCMR, FGL2, FRAT2, FYB1, GBP2, GIMAP1, GIMAP2, GIMAP4, GIMAP5, GIMAP7, GIMAP8, GMFG, GNLY,
GPR174, GPSM3, GVINP1, GZMA, GZMK, HCLS1, HCST, HLA-E, ICAM3, IGFLR1, IKZF1, IKZF3, IL16, IL27RA, IL2RG, IL32, IL7R, ITGAL, ITK, JAK3, JAML, JARID2, KLRC4-KLRK1, KLRK1, L1TD1,
LAT, LCK, LCP1, LCP2, LIMD2, LIN28A, LRRK2, LSP1, LYST, MEFV, MNDA, NKG7, NLRC5, OSTF1, PARP8, PCED1B, PFN1, PHC1, PIK3CD, PIM2, POU5F1, PRDM14, PRF1, PRKCH, PSMB8,
PSMB9, PSTPIP1, PTPN6, PTPN7, PTPRCAP, PYHIN1, RAC2, RASSF5, RESF1, RHOF, RHOH, RIPOR2, RP11-10G12.1, RP11-75L1.2, RP11-777J24.1, RP3-461F17.3, RPL18AP15, RPL36AP45, RPL7P44, RPS26P31, SASH3, SELL, SELPLG, SEPHS1, SEPTIN1,
SH2D1A, SH2D2A, SH3BGRL3, SIRPG, SIT1, SKAP1, SLA, SLAMF6, SLC7A3, SLFN5, SMCHD1, SORL1, SP110, SP140, SSH2, STARD5, STK17B, STK4, TAGAP, TBC1D10C, TERF1, THEMIS, TLR1, TLR8, TMEM154,
TMEM71, TMSB4X, TMSB4XP1, TMSB4XP2, TRAC, TRAF3IP3, TRAJ30, TRAT1, TRBC1, TRBC2, TRBJ2-7, TRGV4, TRIM22, TRIM71, TXNIP, UBASH3A, USP44, VNN2, VRTN, WIPF1, ZAP70, ZFP42, ZNF101, ZNF831, ZSCAN10

Gene set: FACES syndrome
